Organism: Mus musculus
Source: miEAA, miRTarBase mature

microRNAs (3):
mmu-miR-1194, mmu-miR-1195, mmu-miR-3089-5p

microRNA set: Spg21
